Organism: Canis lupus familiaris
Source: Gene Ontology annotations
Aspect: molecular function
Evidence codes: IBA biological aspect of ancestor; IEA electronic annotation

Genes annotated directly: enables, IEA; IBA (5):
- AGK (acylglycerol kinase)
- DGKE
- DGKG
- DGKK
- DGKQ

Genes annotated directly: enables, IEA (6):
DGKA, DGKB, DGKD, DGKH, DGKI, DGKZ

GO term: ATP-dependent diacylglycerol kinase activity
Catalysis of the reaction: a 1,2-diacyl-sn-glycerol + ATP = a 1,2-diacyl-sn-glycero-3-phosphate + ADP + H+.
Identifier: GO:0004143
Synonyms: diacylglycerol kinase activity (ATP)
Parent terms: is a lipid kinase activity; is a phosphotransferase activity, alcohol group as acceptor
